Organism: Homo sapiens
Source: Harmonizome dataset TISSUES Text-mining Tissue Protein Expression Evidence Scores
Set type: tissue
Association: protein-tissue associations from automated text-mining of biomedical literature
Measurement: association by text-mining

Genes (555):
OXTR, PGR, ESR1, PGF, GJA1, PTGS2, TP53, CRH, KNG1, RB1, CALM3, CALM2, CALM1, EPM2A, GNRH1, MED12, PTGFR, KCNMA1, ESR2, CALD1, EDN1, PCNA, MYLK, PTEN, CRHR1,
AVPR1A, CRHBP, HMGA2, DNAH8, UCN, HPGD, ADCY2, IGF1, ADRB2, CRHR2, EDNRA, TGFB3, PTGS1, AKR1C3, S100G, IL1B, FH, MMP9, NOS3, MGAM, ETV5, PTGES, PTGER4, MMP2, PLCB3,
HSD17B1P1, PTGER3, AMHR2, IL17B, CRABP2, TP63, GUCY2C, ERBB2, NPR1, WFDC2, OXT, PTHLH, PTGIS, AVP, EGFR, FN1, LNPEP, MIB1, TGFB1, LGALS1, VCAN, TSC2, JUN, IGFBP6, CALCA,
PTGDS, RGS16, CAPN6, CDH1, ARID1A, KCNK10, TYMP, FOS, HOXA10, PLA2G1B, TRPC4, CD34, TIMP2, RPRD1B, SFPQ, AR, SLCO2A1, RXFP1, IGF2, ADRB3, IGFBP1, FAM9A, RNASEH2A, FGF2, MKI67,
VEGFA, IGFBP3, BCL2, CCDC57, PTGER2, RXFP2, EDN3, ACTG1, POMC, IGFBP5, CNOT11, CDKN2A, CSH1, RLN2, MMP1, TIMP1, KCNK4, GPER1, CSH2, IGFBP2, F8, BDKRB2, HBA1, COL4A2, ADM,
MAFF, HBA2, TRPC6, NMBR, PDE4A, CAV1, ZEB1, GAPDH, TRPC1, ACTB, CRCP, INHA, PRL, CSN3, PDE4B, PPP1R14A, RYR3, CTSD, HSD3B1, NUTM2B, FGL2, ABI2, NR3C1, CASP3, NPPC,
RELA, GNAQ, KCNJ8, OR13F1, FMOD, CPXCR1, CXCL8, ADH1A, DYNLT3, TRPC3, GJB2, TGFBR2, KRT7, WT1, ANTXR2, MTOR, PDE4D, SLPI, COMT, FLT1, CRABP1, HSD11B1, NPS, CTNNB1, NFE2L1,
ROCK1, DPT, ZSCAN12, CYTH3, EBAG9, TNF, AP1S2, PAGE4, KCNK2, KCNMB1, INS, NT5E, PLA2G15, DBT, RND3, RGS2, MLH1, RUNX1, NXF5, HRAS, CNN1, F2RL2, IFI30, ABCC9, CHRAC1,
PCP4, CYP19A1, CCN2, PTGES2, TPX2, ORAI2, NRAS, PGRMC1, RYR1, UNK, ACHE, PLSCR4, NUTM2A, IL6, ZEB2, HDAC8, FST, ESRRA, ISOC1, AQP5, SLC18A3, PDE5A, RABAC1, TAC1, WNT7A,
SFTPA1, DEPTOR, NOM1, MME, HIF1A, AKT1, NPY, KDR, KCNN3, ACVR1B, KRAS, NPPA, MCL1, PLCG1, PROK1, CYTH4, ITGA5, PDPN, RND2, PLG, PIK3CA, SMTNL1, MMP3, GRP, ATF2,
EDDM3A, ACTG2, SRSF5, CD44, PDE1A, RPIA, BOD1, BAX, LPGAT1, GAS1, FAM215A, PLCD1, PAPPA, NMB, KLF11, IGBP1, TAC4, SERPINB2, TGFBR1, IL1A, NME1-NME2, TRIM27, MIR21, MCAM, SPHK1,
SERPINH1, FGF10, MRPL19, VBP1, HADHB, HSD11B2, ADRA1D, MMP7, F2R, DECR1, ROCK1P1, GET4, GRK5, SF3A1, PROP1, RBBP4, FGF7, CISD2, CD3E, PGM5, PPP1R12A, HBEGF, YWHAG, KCNH1, UCN2,
SRC, SMAD3, CCL2, HHAT, EPHB4, RXRB, PRLR, TERT, KAT5, TNS1, CDK2, GNRHR, DDX52, NCAM1, TACR3, SHBG, RERE, RND1, TIMP3, BBS1, ESAM, PLSCR3, ARHGAP24, CD68, COL1A1,
CALB2, ACP3, SYNE2, ACTA2, ADAM19, TH, ENO2, SLC22A17, CALCRL, RAMP3, THBS1, PTGES3, TGFB2, ERI1, SMARCAD1, ARSH, MIR214, ARF1, NME2, PDGFC, ADRB1, ARHGEF11, LEP, CCN1, TBXA2R,
INSL3, FLCN, CMA1, ECM2, IGF1R, SERPINE1, FRS3, STIM1, ERAP1, GJC1, NOS1, TWIST1, CCND1, AKAP13, PPM1G, VIP, RBP1, PTGFRN, NR2F2, HYAL4, RAMP1, RXRA, MMP26, EGR3, FGF1,
HCAR2, PEPD, PTH, CREM, SPAM1, PDCD4, AGTR2, SERBP1, LILRA3, BRS3, MCM8, RPLP2, SCN3B, DBH, ITIH2, ESRRG, PITRM1, EFNB2, IVL, LMCD1, PXN, ITGAV, SERPINA6, PLAU, REN,
RPLP1, PRSS23, ATP11A, LHCGR, LEPR, MMP11, ORAI1, NCOR1, FKBP5, PAM, PRB2, FLT4, TAC3, SDF4, TAF1, TNXA, TNXB, WASF3, GSTP1, CDK4, NOX5, P2RX7, LGALS3, ESRRB, CAPZA1,
JPH4, MSH2, EEF2, ALPP, MRPL12, FAAH, ITIH1, DPPA5, PUM1, CYP2J2, HEATR6, TRIM25, NDUFA12, PLCB1, FGFR2, NACC1, VWF, TUBB2B, CD38, SP1, MSTN, BIRC5, ALPG, ALPL, FKBP4,
CYP26A1, TET3, GRK6, ARRB2, PYGM, MIR363, GRK2, CITED2, SMAD2, ANTXR1, TAGLN, MLANA, CCDC85B, IRS1, CTBS, SLC6A7, MAGT1, TNC, PLA2G4A, CD24, MAPK3, PSMC3IP, PRKCB, CAV2, HSPB6,
HSD17B6, H3-7, ZBTB16, FBLN5, EIF2B1, CTDSP2, DCN, ERAP2, H3-3B, H3-3A, PRLHR, THADA, ANXA3, HPSE, BGN, VCL, PTGIR, F2RL1, HYAL2, PLCB2, MYBL1, CBS, RPTOR, ACKR5, MSLN,
EXOSC8, TRPC7, PSEN2, TINAG, DIAPH2, ARRB1, DIAPH1, SLC7A8, RGS14, TSC1, PDE4C, GRN, MAPK1, GNAZ, ORAI3, IFI27, NINJ1, WNT16, RGS4, MRO, SERPINB5, MAP2K6, FOSB, PRKCZ, MAFG,
NTM, MYB, PDE1C, RICTOR, NOXO1, MTNR1B, PLEK, CALCB, MBOAT4, WNT5B, RHOD, NOX3, PRKAR2A, TMBIM4, RGS5, FOSL1, CTBP2, JUND, MAPK7, HDGF, SNHG12, DLL1, CASP4, XIAP, CDH3,
UCN3, EGR1, BSG, CTNNBIP1, PARG

Set: myometrium
The smooth muscle coat of the uterus, which forms the main mass of the organ. (BRENDA Tissue and Enzyme Source Ontology, BTO_0000907)
